advanced sleep phase syndrome 3
Homo sapiens, Alliance of Genome Resources disease annotations

An advanced sleep phase syndrome that has material basis in heterozygous mutation in the PER3 gene on chromosome 1p36.23.

Identifier: DOID:0110013
Synonyms: familial advanced sleep phase syndrome 3; FASPS3; PER3-RELATED CONDITION
Parent terms: is a advanced sleep phase syndrome; is a genetic disease
Evidence codes: IAGP association of genotype and phenotype

Associated genes (1):
- PER3 (period circadian regulator 3): implicated, IAGP
